# Highly expressed in Platelet

Organism: Mus musculus
Source: miEAA, Cellular miRNAome Highly expressed mature

microRNAs (12):
mmu-miR-22-3p, mmu-miR-486a-5p, mmu-let-7i-5p, mmu-miR-126a-5p, mmu-let-7c-5p, mmu-miR-181a-5p, mmu-miR-92a-3p, mmu-miR-191-5p, mmu-miR-21a-5p, mmu-miR-26a-5p, mmu-let-7f-5p, mmu-miR-146b-5p
